GO term: U5 snRNP
Species: Sus scrofa
Database: Gene Ontology annotations
Description: A ribonucleoprotein complex that contains small nuclear RNA U5, a heptameric ring of Sm proteins, as well as several proteins that are unique to the U5 snRNP, most of which remain associated with the U5 snRNA both while the U5 snRNP is free or assembled into a series of spliceosomal complexes.
Identifier: GO:0005682
Synonyms: snRNP U5
Parent terms: is a spliceosomal snRNP complex
Aspect: cellular component
Evidence codes: IBA biological aspect of ancestor; IEA electronic annotation

Genes annotated directly (4):
- LOC100620274 (U5 small nuclear ribonucleoprotein TSSC4): is active in, IEA | part of, IBA
- LOC100738508 (thioredoxin-like protein 4B): part of, IBA; IEA
- SNRPE (small nuclear ribonucleoprotein polypeptide E): part of, IBA; IEA
- TXNL4A (thioredoxin like 4A): part of, IBA; IEA

Genes annotated directly: part of, IBA (10):
- A0A287AZB7
- A0A287BAW7
- AAR2 (AAR2 splicing factor)
- LOC100624586 (small nuclear ribonucleoprotein-associated protein B)
- PRPF18 (pre-mRNA processing factor 18)
- PRPF8 (pre-mRNA processing factor 8)
- SNRPD1 (small nuclear ribonucleoprotein D1 polypeptide)
- SNRPD3 (small nuclear ribonucleoprotein D3 polypeptide)
- SNRPG (small nuclear ribonucleoprotein polypeptide G)
- SNRPN (small nuclear ribonucleoprotein polypeptide N)

Genes annotated directly: part of, IEA (4):
- DDX23 (DEAD-box helicase 23)
- SNRNP40 (small nuclear ribonucleoprotein U5 subunit 40)
- CD2BP2 (CD2 cytoplasmic tail binding protein 2)
- PRPF6 (pre-mRNA processing factor 6)

Complexes and other annotated entities (14):
- U5 spliceosomal RNA (ENSSSCG00030044697.1): part of, IEA
- U5 spliceosomal RNA (ENSSSCG00050034530.1): part of, IEA
- lncRNA (ENSSSCG00045007986.1): part of, IEA
- U5 spliceosomal RNA (ENSSSCG00035004382.1): part of, IEA
- lncRNA (ENSSSCG00000043655.2): part of, IEA
- U5 spliceosomal RNA (ENSSSCG00070010592.1): part of, IEA
- U5 spliceosomal RNA (ENSSSCG00050019988.1, ENSSSCG00065054323.1): part of, IEA
- U5 spliceosomal RNA (ENSSSCG00040064229.1, ENSSSCG00060014784.1): part of, IEA
- lncRNA (ENSSSCG00030022542.1): part of, IEA
- U5 spliceosomal RNA (ENSSSCG00070011810.1): part of, IEA
- lncRNA (ENSSSCG00065066061.1): part of, IEA
- U5 spliceosomal RNA (ENSSSCG00005001753.1): part of, IEA
- lncRNA (ENSSSCG00040039167.1): part of, IEA
- lncRNA (ENSSSCG00015006441.1): part of, IEA
